# Acute upper respiratory infections of multiple or unspecified sites

Organism: Homo sapiens
Source: Enrichr library PheWeb 2019
Set type: genes mapped to variants associated with a trait
Resource: http://pheweb.sph.umich.edu/

Genes (25):
CDH7, GNPDA2, HS6ST1, CSTF3, ECRG4, NODAL, RP11-180C1.1, TSPYL5, LY6E, CBLL2, BNC2, CCDC85A, CCDC190, AL121761.2, KCNB1, BRD2, PHLDA1, MIMS1, MAGI1, QKI, HS3ST1, C3orf38, JARID2, TSPAN11, TIMM17A
